folic acid-containing compound biosynthetic process (GO:0009396)
Saccharomyces cerevisiae, YeastEnrichr library GO Biological Process 2018

Set type: genes annotated to a Gene Ontology biological process

Genes (11):
- ABZ2 (aminodeoxychorismate lyase ABZ2)
- DFR1 (dihydrofolate reductase)
- FAU1 (5-formyltetrahydrofolate cyclo-ligase)
- FOL1 (trifunctional dihydropteroate synthetase/dihydrohydroxymethylpterin pyrophosphokinase/dihydroneopterin aldolase FOL1)
- FOL2 (GTP cyclohydrolase I)
- FOL3 (dihydrofolate synthase)
- FSH1 (putative serine hydrolase)
- FSH2 (putative serine hydrolase)
- FSH3 (putative serine hydrolase)
- MIS1 (trifunctional formate-tetrahydrofolate ligase/methenyltetrahydrofolate cyclohydrolase/methylenetetrahydrofolate dehydrogenase MIS1)
- MTD1 (methylenetetrahydrofolate dehydrogenase (NAD(+)))
